# Erythroblasts in Stomach

Organism: Homo sapiens
Source: Enrichr library Descartes Cell Types and Tissue 2021
Set type: marker genes of a cell type
Resource: https://descartes.brotmanbaty.org/bbi/human-gene-expression-during-development/

Genes (115):
- ABCA7 (ATP binding cassette subfamily A member 7)
- ABCB10 (ATP binding cassette subfamily B member 10)
- ABCB5 (ATP binding cassette subfamily B member 5)
- ABCC13 (ATP binding cassette subfamily C member 13 (pseudogene))
- ACSL6 (acyl-CoA synthetase long chain family member 6)
- AHSP (alpha hemoglobin stabilizing protein)
- ALAD (aminolevulinate dehydratase)
- ALAS2 (5'-aminolevulinate synthase 2)
- ALG9 (ALG9 alpha-1,2-mannosyltransferase)
- ANK1 (ankyrin 1)
- ANKLE1 (ankyrin repeat and LEM domain containing 1)
- ART4 (ADP-ribosyltransferase 4 (inactive) (Dombrock blood group))
- ATG4A (autophagy related 4A cysteine peptidase)
- BEST3 (bestrophin 3)
- BIRC5 (baculoviral IAP repeat containing 5)
- BLVRB (biliverdin reductase B)
- BPGM (bisphosphoglycerate mutase)
- CAT (catalase)
- CCDC144CP (coiled-coil domain containing 144C, pseudogene)
- CDC20 (cell division cycle 20)
- CDC27 (cell division cycle 27)
- CDCA5 (cell division cycle associated 5)
- CDKN2D (cyclin dependent kinase inhibitor 2D)
- CPOX (coproporphyrinogen oxidase)
- CR1L (complement C3b/C4b receptor 1 like)
- CROCCP2 (CROCC pseudogene 2)
- DCAF12 (DDB1 and CUL4 associated factor 12)
- DEPDC1B (DEP domain containing 1B)
- DHRS13 (dehydrogenase/reductase 13)
- DLGAP5 (DLG associated protein 5)
- E2F2 (E2F transcription factor 2)
- EIF2AK1 (eukaryotic translation initiation factor 2 alpha kinase 1)
- EPB42 (erythrocyte membrane protein band 4.2)
- ERMAP (erythroblast membrane associated protein (Scianna blood group))
- FAM117A (family with sequence similarity 117 member A)
- FECH (ferrochelatase)
- GAL3ST2 (galactose-3-O-sulfotransferase 2)
- GCLC (glutamate-cysteine ligase catalytic subunit)
- GYPA (glycophorin A (MNS blood group))
- GYPB (glycophorin B (MNS blood group))
- GYPE (glycophorin E (MNS blood group))
- H1-2 (H1.2 linker histone, cluster member)
- HBA1 (hemoglobin subunit alpha 1)
- HBA2 (hemoglobin subunit alpha 2)
- HBB (hemoglobin subunit beta)
- HBG1 (hemoglobin subunit gamma 1)
- HBG2 (hemoglobin subunit gamma 2)
- HBM (hemoglobin subunit mu)
- HBZ (hemoglobin subunit zeta)
- HEMGN (hemogen)
- HMBS (hydroxymethylbilane synthase)
- ICAM4 (intercellular adhesion molecule 4 (Landsteiner-Wiener blood group))
- IL40 (interleukin 40)
- INCENP (inner centromere protein)
- KEL (Kell metallo-endopeptidase (Kell blood group))
- KIF15 (kinesin family member 15)
- KLF1 (KLF transcription factor 1)
- MAP2K3 (mitogen-activated protein kinase kinase 3)
- MARCHF2 (membrane associated ring-CH-type finger 2)
- MINPP1 (multiple inositol-polyphosphate phosphatase 1)
- MXD3 (MAX dimerization protein 3)
- MYL4 (myosin light chain 4)
- NCOA4 (nuclear receptor coactivator 4)
- NFE2 (nuclear factor, erythroid 2)
- NPL (N-acetylneuraminate pyruvate lyase)
- OSBP2 (oxysterol binding protein 2)
- PARPBP (PARP1 binding protein)
- PPME1 (protein phosphatase methylesterase 1)
- RBM38 (RNA binding motif protein 38)
- RFESD (Rieske Fe-S domain containing)
- RGS6 (regulator of G protein signaling 6)
- RHAG (Rh associated glycoprotein)
- RHCE (Rh blood group CcEe antigens)
- RHD (Rh blood group D antigen)
- RILP (Rab interacting lysosomal protein)
- RIPOR3 (RIPOR family member 3)
- RNF224 (ring finger protein 224)
- RNF26 (ring finger protein 26)
- SACK1D (scaffolding CK1 anchoring protein D)
- SCARNA22 (small Cajal body-specific RNA 22)
- SEC14L4 (SEC14 like lipid binding 4)
- SHCBP1 (SHC binding and spindle associated 1)
- SLC14A1 (solute carrier family 14 member 1 (Kidd blood group))
- SLC25A21 (solute carrier family 25 member 21)
- SLC25A37 (solute carrier family 25 member 37)
- SLC25A39 (solute carrier family 25 member 39)
- SLC2A14 (solute carrier family 2 member 14)
- SLC38A5 (solute carrier family 38 member 5)
- SLC4A1 (solute carrier family 4 member 1 (Diego blood group))
- SNCA (synuclein alpha)
- SNX22 (sorting nexin 22)
- SPC25 (SPC25 component of NDC80 kinetochore complex)
- SPECC1 (sperm antigen with calponin homology and coiled-coil domains 1)
- SPTA1 (spectrin alpha, erythrocytic 1)
- SPTB (spectrin beta, erythrocytic)
- STRADB (STE20 related adaptor beta)
- TCEA1P2 (transcription elongation factor A1 pseudogene 2)
- TENT5C (terminal nucleotidyltransferase 5C)
- TF (transferrin)
- THAP8 (THAP domain containing 8)
- TLCD4 (TLC domain containing 4)
- TMCC2 (transmembrane and coiled-coil domain family 2)
- TRAK2 (trafficking kinesin protein 2)
- TRIM10 (tripartite motif containing 10)
- TRIM58 (tripartite motif containing 58)
- TSPAN32 (tetraspanin 32)
- TUBB1 (tubulin beta 1 class VI)
- UBE2O (ubiquitin conjugating enzyme E2 O)
- UROD (uroporphyrinogen decarboxylase)
- UROS (uroporphyrinogen III synthase)
- USP15 (ubiquitin specific peptidase 15)
- USP32 (ubiquitin specific peptidase 32)
- WASHC2A (WASH complex subunit 2A)
- XPO7 (exportin 7)
- YOD1 (YOD1 deubiquitinase)
